IFNL1 (Homo sapiens): relations recorded in curated interaction databases

IFNL1 interacts with ATP2B2 (IntAct/BioGRID) [PMID 28514442, 33961781]; CIT (BioGRID) [PMID 31586073]; CRYBB3 (BioGRID) [PMID 33961781]; ERF (IntAct) [PMID 33179750]; ETS1 (IntAct) [PMID 33179750]; GALNT18 (BioGRID) [PMID 33961781]; GRHL2 (IntAct) [PMID 33179750]; HHEX (IntAct) [PMID 33179750]; HOXA6 (IntAct) [PMID 33179750]; IFNL2 (IntAct/BioGRID) [PMID 28514442, 33961781]; IFNLR1 (IntAct/HPRD) [PMID 12469119, 20934432]; IRF1 (IntAct) [PMID 22058416]; IRX5 (IntAct) [PMID 33179750]; IRX6 (IntAct) [PMID 33179750]; KLF3 (IntAct) [PMID 33179750]; KLF4 (IntAct) [PMID 33179750]; MYF6 (IntAct) [PMID 33179750]; NFATC1 (IntAct) [PMID 33179750]; NKX2-2 (IntAct) [PMID 33179750]; PRDM1 (IntAct) [PMID 22058416]; REL (IntAct) [PMID 22058416]; RELA (IntAct) [PMID 22058416]; RXRG (IntAct) [PMID 33179750]; SATB2 (IntAct) [PMID 33179750]; SP4 (IntAct) [PMID 33179750].
IFNL1 interacts with STAT1 (BioGRID) [PMID 33961781]; TCF4 (IntAct) [PMID 33179750]; TFAP2A (IntAct) [PMID 33179750]; THRB (IntAct) [PMID 33179750]; WT1 (IntAct) [PMID 33179750]; ZDHHC7 (IntAct) [PMID 33179750]; ZEB1 (IntAct) [PMID 22058416]; ZNF710 (IntAct) [PMID 33179750].
IFNL1 is in a complex with IFNLR1 (IntAct) [PMID 14681455, 30936491]; IL10RB (IntAct) [PMID 14681455, 30936491]; JAK1 (IntAct) [PMID 14681455, 30936491]; TYK2 (IntAct) [PMID 14681455, 30936491].